BHLHE22
Homo sapiens, miEAA, miRTarBase mature

microRNAs (8):
- hsa-miR-1306-5p
- hsa-miR-1470
- hsa-miR-335-5p
- hsa-miR-4469
- hsa-miR-4667-3p
- hsa-miR-4733-5p
- hsa-miR-5193
- hsa-miR-6749-3p
